THAP11
Homo sapiens, Enrichr library Enrichr Submissions TF-Gene Coocurrence

Set type: genes that most often occur with a transcription factor in gene lists submitted by users
Resource: http://amp.pharm.mssm.edu/Enrichr

Genes (299):
AARS1 ABCB1 ACD ACLY ACTB ADRM1 AHCY ALDOA AP2S1 APRT ATF4 ATF5 ATP1B1 ATP5F1B ATP5F1D ATP5MC1 ATP6V0B AURKAIP1 AURKB B3GNT2 BHLHE40 BIRC5 BRD2 BTG1 C1QBP
CCDC86 CCNA2 CCND1 CCND3 CCT3 CDC20 CDC25B CDK4 CDKN1A CDT1 CEBPA CEBPB CELSR1 CENPB CFL1 CHEK2 CIRBP CITED2 CKB COX4I1 COX5A CSTB CTDSP2 CYC1 DCTPP1
DDIT4 DDOST DDR2 DNAJA3 DNAJB1 DNMT1 DNPEP DRAP1 DUSP1 DUSP6 ECH1 EEF1A1 EEF2 EGR1 EHD1 EIF1 EIF3G EIF3I EIF4A3 EIF4EBP1 EIF5 EIF5A EIF6 ENO1 EPRS1
FADS1 FANCA FASN FAU FBL FEM1C FEN1 FIS1 FKBP4 FOS FRAT2 FSCN1 GADD45A GADD45B GAPDH GDF15 GLRX5 GNAI2 GNAS GPI GPX1 GPX4 GRN GSTP1 GTPBP4
GUK1 H1-2 H2AX H2AZ1 HERPUD1 HES1 HEXIM1 HINT1 HMGA1 HNRNPAB HOOK1 HOOK2 HSP90AB1 HSPA8 HSPB1 HSPD1 ID1 ID2 ID3 IER3 ILF2 IMP3 IMPDH2 INSIG1 IRF1
IRF2BP1 IRF2BP2 IRS2 ITM2C JUN JUNB JUND KLF6 KLF9 LGALS1 LMNA LRIG1 LRP10 LSM4 MAPKAPK3 MARCKSL1 MAT2A MAZ MCL1 MCM3 MCM6 MCM7 MDH2 MIF MKNK2
MRPL12 MRPL34 MRPL4 MRPL41 MRPS12 MRPS2 MRPS34 MRPS7 MRTFA MSH6 MTHFD2 MYC NAPSA NCOA3 NDUFB10 NFKBIA NHERF1 NHP2 NOP53 NR2F6 NT5DC2 NUDC NUP62 ODC1 PAFAH1B3
PARP1 PCBP1 PCNA PDPK1 PFN1 PGAM1 PGD PHB2 PHGDH PHLDA1 PIGU PITRM1 PKM PKN1 PLK1 PNP POLR1B POLR1C POLR1G POLR2D POLR2H POLR2I PRDX1 PRDX2 PRKCSH
PRMT1 PRNP PRPF19 PSAP PSMA7 PSMB10 PSMB4 PSMB5 PSME1 PTMA PUF60 PXDN RACK1 RGS2 RHOB RPA1 RPL10A RPL11 RPL12 RPL13 RPL13A RPL18 RPL18A RPL19 RPL23
RPL27 RPL3 RPL31 RPL35 RPL36 RPL38 RPL8 RPLP0 RPLP2 RPS11 RPS14 RPS15 RPS16 RPS19 RPS2 RPS21 RPS28 RPS29 RPS3 RPS5 RPS6 RPS6KA1 RPS8 RPS9 RRS1
RUVBL2 S100A10 S100A6 SAP30 SCAND1 SDHB SESN1 SET SF3B5 SGK1 SHMT2 SLC2A1 SLC7A5 SMIM29 SNRPB SOAT2 SOCS2 SOX4 SQSTM1 SRM SRSF1 SRSF2 STAT1 TIMM10 TMEM109
TOMM40 TOP2A TPI1 TRAF3 TRIB3 TRIM28 TRIM8 TSC22D3 TSPAN4 TUBA1B TUBA4A TUBB TUBB4B TWF2 TXNIP UBC VDAC1 VIM WDR74 XBP1 ZFP36 ZFP36L1 ZFP36L2 ZYX
